Organism: Candida albicans SC5314
Source: Candida Genome Database phenotype annotations

Genes whose perturbation gives this phenotype (9):
- SPT7 (SAGA histone acetyltransferase complex subunit): null, homozygous diploid, classical genetics PMID:35350439
- CAALFM_CR00230WA (uncharacterized protein): null, homozygous diploid, classical genetics PMID:29203491
- GSG1 (Gsg1p): null, homozygous diploid, classical genetics PMID:29203491
- CAALFM_C600430CA (uncharacterized protein): null, homozygous diploid, classical genetics PMID:29203491
- CAALFM_C400470CA (uncharacterized protein): null, homozygous diploid, classical genetics PMID:29203491
- SMI1 (Smi1p): null, homozygous diploid, classical genetics, the mutant biofilm exhibited increased susceptibly to fluconazole, anidulafungin and amphotericin B PMID:21666076
- GSC1 (1,3-beta-glucan synthase): null, heterozygous diploid, classical genetics PMID:29358288
- UBC13: null, homozygous diploid, classical genetics PMID:29203491
- SPT8: null, homozygous diploid, classical genetics PMID:35350439

Phenotype: resistance to chemicals: decreased (anidulafungin)
Parent terms: is a resistance to chemicals: decreased
